Organism: Homo sapiens
Source: miEAA, miRTarBase mature

microRNAs (1):
hsa-miR-335-5p

microRNA set: SLA2
